GOBP_ORGANELLE_TRANSPORT_ALONG_MICROTUBULE
Mus musculus, MSigDB 2026.2.Mm, GO biological process

organelle transport along microtubule

Exact source: GO:0072384

Members (98):
- Actr10 (ARP10 actin-related protein 10)
- Actr1a (ARP1 actin-related protein 1A, centractin alpha)
- Actr1b (ARP1 actin-related protein 1B, centractin beta)
- Agbl4 (ATP/GTP binding protein-like 4)
- Agtpbp1 (ATP/GTP binding protein 1)
- Ap3b1 (adaptor-related protein complex 3, beta 1 subunit)
- Ap3b2 (adaptor-related protein complex 3, beta 2 subunit)
- Ap3d1 (adaptor-related protein complex 3, delta 1 subunit)
- Ap3m1 (adaptor-related protein complex 3, mu 1 subunit)
- Ap3m2 (adaptor-related protein complex 3, mu 2 subunit)
- Ap3s1 (adaptor-related protein complex 3, sigma 1 subunit)
- Ap3s2 (adaptor-related protein complex 3, sigma 2 subunit)
- Arhgap21 (Rho GTPase activating protein 21)
- Armc10 (armadillo repeat containing 10)
- Armcx1 (armadillo repeat containing, X-linked 1)
- Armcx2 (armadillo repeat containing, X-linked 2)
- Armcx3 (armadillo repeat containing, X-linked 3)
- Armcx6 (armadillo repeat containing, X-linked 6)
- Bicd1 (BICD cargo adaptor 1)
- Bicd2 (BICD cargo adaptor 2)
- Bicdl1 (BICD family like cargo adaptor 1)
- Bicdl2 (BICD family like cargo adaptor 2)
- Bloc1s1 (biogenesis of lysosomal organelles complex-1, subunit 1)
- Bloc1s2 (biogenesis of lysosomal organelles complex-1, subunit 2)
- Bloc1s3 (biogenesis of lysosomal organelles complex-1, subunit 3)
- Bloc1s4 (biogenesis of lysosomal organelles complex-1, subunit 4, cappuccino)
- Bloc1s5 (biogenesis of lysosomal organelles complex-1, subunit 5, muted)
- Bloc1s6 (biogenesis of lysosomal organelles complex-1, subunit 6, pallidin)
- Borcs5 (BLOC-1 related complex subunit 5)
- Borcs6 (BLOC-1 related complex subunit 6)
- Borcs7 (BLOC-1 related complex subunit 7)
- Borcs8 (BLOC-1 related complex subunit 8)
- Cdc42 (cell division cycle 42)
- Cln3 (CLN3 lysosomal/endosomal transmembrane protein, battenin)
- Cnih2 (cornichon family AMPA receptor auxiliary protein 2)
- Copg1 (coatomer protein complex, subunit gamma 1)
- Dctn2 (dynactin 2)
- Dtnbp1 (dystrobrevin binding protein 1)
- Dync1i1 (dynein cytoplasmic 1 intermediate chain 1)
- Fez1 (fasciculation and elongation protein zeta 1)
- Fyco1 (FYVE and coiled-coil domain containing 1)
- Hap1 (huntingtin-associated protein 1)
- Hdac6 (histone deacetylase 6)
- Hif1a (hypoxia inducible factor 1, alpha subunit)
- Hps1 (HPS1, biogenesis of lysosomal organelles complex 3 subunit 1)
- Hsbp1 (heat shock factor binding protein 1)
- Htt (huntingtin)
- Kif13a (kinesin family member 13A)
- Kif13b (kinesin family member 13B)
- Kif16b (kinesin family member 16B)
- Kif1a (kinesin family member 1A)
- Kif1b (kinesin family member 1B)
- Kif1c (kinesin family member 1C)
- Kif28 (kinesin family member 28)
- Kif5a (kinesin family member 5A)
- Kif5b (kinesin family member 5B)
- Kif5c (kinesin family member 5C)
- Kifbp (kinesin family binding protein)
- Kifc1 (kinesin family member C1)
- Kifc2 (kinesin family member C2)
- Kxd1 (KxDL motif containing 1)
- Lamp1 (lysosomal-associated membrane protein 1)
- Madd (MAP-kinase activating death domain)
- Map1b (microtubule-associated protein 1B)
- Map2 (microtubule-associated protein 2)
- Map2k1 (mitogen-activated protein kinase kinase 1)
- Map6 (microtubule-associated protein 6)
- Mapt (microtubule-associated protein tau)
- Mecp2 (methyl CpG binding protein 2)
- Mgarp (mitochondria localized glutamic acid rich protein)
- Mreg (melanoregulin)
- Nde1 (nudE neurodevelopment protein 1)
- Ndel1 (nudE neurodevelopment protein 1 like 1)
- Nefh (neurofilament, heavy polypeptide)
- Nefl (neurofilament, light polypeptide)
- Pafah1b1 (platelet-activating factor acetylhydrolase, isoform 1b, subunit 1)
- Pex14 (peroxisomal biogenesis factor 14)
- Prkcz (protein kinase C, zeta)
- Rab1a (RAB1A, member RAS oncogene family)
- Rasgrp1 (RAS guanyl releasing protein 1)
- Rhot1 (ras homolog family member T1)
- Rhot2 (ras homolog family member T2)
- Snapin (SNAP-associated protein)
- Spast (spastin)
- Stk11 (serine/threonine kinase 11)
- Sun1 (Sad1 and UNC84 domain containing 1)
- Sun2 (Sad1 and UNC84 domain containing 2)
- Sybu (syntabulin (syntaxin-interacting))
- Syne2 (spectrin repeat containing, nuclear envelope 2)
- Tmem201 (transmembrane protein 201)
- Trak1 (trafficking protein, kinesin binding 1)
- Trak2 (trafficking protein, kinesin binding 2)
- Trim46 (tripartite motif-containing 46)
- Trim58 (tripartite motif-containing 58)
- Tuba1a (tubulin, alpha 1A)
- Ubb (ubiquitin B)
- Uchl1 (ubiquitin carboxy-terminal hydrolase L1)
- Wasf1 (WASP family, member 1)
